microRNA set: Itih5
Species: Mus musculus
Database: miEAA, miRTarBase mature

microRNAs (7):
mmu-miR-743a-3p, mmu-miR-1897-5p, mmu-miR-5101, mmu-miR-3470a, mmu-miR-876-5p, mmu-miR-878-5p, mmu-miR-743b-3p
